# lysosomal lumen acidification

Organism: Homo sapiens
Source: Harmonizome dataset GO Biological Process Annotations 2023
Set type: biological process
Association: gene-biological process associations from curated gene annotations
Measurement: association by literature curation

Any process that reduces the pH of the lysosomal lumen, measured by the concentration of the hydrogen ion. (Gene Ontology, GO_0007042)

Genes (19):
- ATP6V1F (ATPase H+ transporting V1 subunit F)
- RNASEK (ribonuclease K)
- ATP6V0C (ATPase H+ transporting V0 subunit c)
- VMA22 (vacuolar ATPase assembly factor VMA22)
- TCIRG1 (T cell immune regulator 1, ATPase H+ transporting V0 subunit a3)
- ATP6V1H (ATPase H+ transporting V1 subunit H)
- ATP6V1A (ATPase H+ transporting V1 subunit A)
- PPT1 (palmitoyl-protein thioesterase 1)
- TMEM9 (transmembrane protein 9)
- GRN (granulin precursor)
- ATP6AP2 (ATPase H+ transporting accessory protein 2)
- CLN5 (CLN5 lysosomal BMP synthase)
- CLN3 (CLN3 lysosomal/endosomal transmembrane protein, battenin)
- VMA12 (vacuolar ATPase assembly factor VMA12)
- ATP6V1D (ATPase H+ transporting V1 subunit D)
- ATP6V0B (ATPase H+ transporting V0 subunit b)
- ATP6AP1 (ATPase H+ transporting accessory protein 1)
- ATP6V0A1 (ATPase H+ transporting V0 subunit a1)
- CLN6 (CLN6 transmembrane ER protein)

Link: http://amigo.geneontology.org/amigo/term/GO_0007042
